# Brush cell (Tuft cell), Epithelium

Organism: Mus musculus
Source: CellMarker 2.0
Tissue: Epithelium
Condition: normal

Marker genes (1):
- Dclk1 (doublecortin-like kinase 1): experiment (PMID 31756561)

Cell Ontology: CL:0002204
Papers: Enteroendocrine Progenitor Cell-Enriched miR-7 Regulates Intestinal Epithelial Proliferation in an Xiap-Dependent Manner. Cellular and molecular gastroenterology and hepatology 2019 (PMID 31756561)
